# schmidt-lanterman incisure

Organism: Homo sapiens
Source: Harmonizome dataset COMPARTMENTS Text-mining Protein Localization Evidence Scores
Set type: cellular component
Association: protein-cellular component associations from automated text-mining of biomedical literature
Measurement: association by text-mining

Regions within compact myelin in which the cytoplasmic faces of the enveloping myelin sheath are not tightly juxtaposed, and include cytoplasm from the cell responsible for making the myelin. Schmidt-Lanterman incisures occur in the compact myelin internode, while lateral loops are analogous structures found in the paranodal region adjacent to the nodes of Ranvier. (Gene Ontology, GO_0043220)

Genes (58):
MAG, EPB41L2, CNTNAP1, GJB1, CADM3, MPZ, GAL3ST1, CADM4, SGCZ, DACT2, MARCHF7, PMP22, GJC2, CLDN19, NDRG1, NRG1, MBP, DHH, CTNND1, CDH1, KCNA1, MAL, B3GAT1, JAM3, SPTBN4,
GALC, NF2, PRX, CADM1, MARVELD2, ITPR2, CD200, SDC3, EPB41, KCNAB2, EGR2, A4GALT, PALS1, BIN1, NFASC, HSPB1, KCNA5, CD82, KCNJ8, SGCD, PLP1, DAG1, KCNA2, CLDN3, CD151,
SCN8A, PTEN, STX4, NT5E, NECTIN1, CLDN5, NCAM1, CD81
